dol-P-Man:Man(7)GlcNAc(2)-PP-Dol alpha-1,6-mannosyltransferase activity
Xenopus laevis, Gene Ontology annotations

Catalysis of the reaction: an alpha-D-Man-(1->2)-alpha-D-Man-(1->2)-alpha-D-Man-(1->3)-[alpha-D-Man-(1->2)-alpha-D-Man-(1->3)-alpha-D-Man-(1->6)]-beta-D-Man-(1->4)-beta-D-GlcNAc-(1->4)-alpha-D-GlcNAc-diphospho-di-trans,poly-cis-dolichol + a di-trans,poly-cis-dolichyl beta-D-mannosyl phosphate = an alpha-D-Man-(1->2)-alpha-D-Man-(1->2)-alpha-D-Man-(1->3)-[alpha-D-Man-(1->2)-alpha-D-Man-(1->3)-[alpha-D-Man-(1->6)]-alpha-D-Man-(1->6)]-beta-D-Man-(1->4)-beta-D-GlcNAc-(1->4)-alpha-D-GlcNAc-diphospho-di-trans,poly-cis-dolichol + a di-trans,poly-cis-dolichyl phosphate + H+.

Identifier: GO:0052917
Synonyms: dolichyl-P-mannose:Man(7)GlcNAc(2)-PP-dolichyl mannosyltransferase activity; dolichyl-pyrophosphate Man7GlcNAc2 alpha-1,6-mannosyltransferase activity
Parent terms: is a alpha-1,6-mannosyltransferase activity; is a GlcNAc(2)-PP-Dol mannosyltransferase activity
Aspect: molecular function
Evidence codes: IEA electronic annotation

Genes annotated directly (1):
- alg12.L (ALG12, alpha-1,6-mannosyltransferase L homeolog): enables, IEA
